Organism: Homo sapiens
Source: Enrichr library Rare Diseases AutoRIF Gene Lists
Set type: genes associated with a disease
Resource: https://amp.pharm.mssm.edu/geneshot/

Genes (144):
- ABO (ABO, alpha 1-3-N-acetylgalactosaminyltransferase and alpha 1-3-galactosyltransferase)
- ACE (angiotensin I converting enzyme)
- ACE2 (angiotensin converting enzyme 2)
- ADA (adenosine deaminase)
- ADAMTS13 (ADAM metallopeptidase with thrombospondin type 1 motif 13)
- ADAR (adenosine deaminase RNA specific)
- ADORA1 (adenosine A1 receptor)
- AGA (aspartylglucosaminidase)
- AHI1 (Abelson helper integration site 1)
- AHR (aryl hydrocarbon receptor)
- ALB (albumin)
- ANG (angiogenin)
- APC (APC regulator of Wnt signaling pathway)
- APOA1 (apolipoprotein A1)
- AQP2 (aquaporin 2)
- AVP (arginine vasopressin)
- BAD (BCL2 associated agonist of cell death)
- BCR (BCR activator of RhoGEF and GTPase)
- BID (BH3 interacting domain death agonist)
- BOLL (boule RNA binding protein)
- C3 (complement C3)
- CALY (calcyon neuron specific vesicular protein)
- CARS1 (cysteinyl-tRNA synthetase 1)
- CASP3 (caspase 3)
- CAST (calpastatin)
- CCL4 (C-C motif chemokine ligand 4)
- CD14 (CD14 molecule)
- CD34 (CD34 molecule)
- CD4 (CD4 molecule)
- CEP290 (centrosomal protein 290)
- CHIA (chitinase acidic)
- CLC (Charcot-Leyden crystal galectin)
- CLCN5 (Cl-/H+ antiporter 5)
- CLU (clusterin)
- CNP (2',3'-cyclic nucleotide 3' phosphodiesterase)
- COIL (coilin)
- CPM (carboxypeptidase M)
- CRB3 (crumbs cell polarity complex component 3)
- CRP (C-reactive protein)
- CSK (C-terminal Src kinase)
- CST3 (cystatin C)
- CTNS (cystinosin, lysosomal cystine transporter)
- CTRL (chymotrypsin like)
- DAO (D-amino acid oxidase)
- ECD (ecdysoneless cell cycle regulator)
- EGF (epidermal growth factor)
- EGFR (epidermal growth factor receptor)
- EHHADH (enoyl-CoA hydratase and 3-hydroxyacyl CoA dehydrogenase)
- ERG (ETS transcription factor ERG)
- ESD (esterase D)
- EVC (EvC ciliary complex subunit 1)
- EVL (Enah/Vasp-like)
- F2 (coagulation factor II, thrombin)
- F3 (coagulation factor III, tissue factor)
- FABP1 (fatty acid binding protein 1)
- FAS (Fas cell surface death receptor)
- FER (FER tyrosine kinase)
- FOS (Fos proto-oncogene, AP-1 transcription factor subunit)
- FTO (FTO alpha-ketoglutarate dependent dioxygenase)
- G6PC1 (glucose-6-phosphatase catalytic subunit 1)
- G6PC3 (glucose-6-phosphatase catalytic subunit 3)
- GAL (galanin and GMAP prepropeptide)
- GAN (gigaxonin)
- GPT (glutamic--pyruvic transaminase)
- GRP (gastrin releasing peptide)
- GSTP1 (glutathione S-transferase pi 1)
- HAVCR1 (hepatitis A virus cellular receptor 1)
- HBA1 (hemoglobin subunit alpha 1)
- HCCS (holocytochrome c synthase)
- HMOX1 (heme oxygenase 1)
- HP (haptoglobin)
- HPRT1 (hypoxanthine phosphoribosyltransferase 1)
- ICAM1 (intercellular adhesion molecule 1)
- IDE (insulin degrading enzyme)
- IL10 (interleukin 10)
- IL17C (interleukin 17C)
- IL18 (interleukin 18)
- INPP5E (inositol polyphosphate-5-phosphatase E)
- ITCH (itchy E3 ubiquitin protein ligase)
- ITPR1 (inositol 1,4,5-trisphosphate receptor type 1)
- KIT (KIT proto-oncogene, receptor tyrosine kinase)
- KRT18 (keratin 18)
- KY (kyphoscoliosis peptidase)
- LARS1 (leucyl-tRNA synthetase 1)
- LCN2 (lipocalin 2)
- LTA (lymphotoxin alpha)
- LTF (lactotransferrin)
- MAK (male germ cell associated kinase)
- MAL (mal, T cell differentiation protein (MAL blood group))
- MARCO (macrophage receptor with collagenous structure)
- MARS1 (methionyl-tRNA synthetase 1)
- MPI (mannose phosphate isomerase)
- MPO (myeloperoxidase)
- MRAS (muscle RAS oncogene homolog)
- NMS (neuromedin S)
- NNT (nicotinamide nucleotide transhydrogenase)
- NOS2 (nitric oxide synthase 2)
- NPHP1 (nephrocystin 1)
- NPPA (natriuretic peptide A)
- NPY (neuropeptide Y)
- NSF (N-ethylmaleimide sensitive factor, vesicle fusing ATPase)
- OFD1 (OFD1 centriole and centriolar satellite protein)
- OPTN (optineurin)
- OSM (oncostatin M)
- OTC (ornithine transcarbamylase)
- PAH (phenylalanine hydroxylase)
- PDF (peptide deformylase, mitochondrial)
- PGF (placental growth factor)
- PKD2 (polycystin 2, transient receptor potential cation channel)
- PKHD1 (PKHD1 ciliary IPT domain containing fibrocystin/polyductin)
- POLE (DNA polymerase epsilon, catalytic subunit)
- PTGS2 (prostaglandin-endoperoxide synthase 2)
- PTH (parathyroid hormone)
- PTS (6-pyruvoyltetrahydropterin synthase)
- PTX3 (pentraxin 3)
- PVR (PVR cell adhesion molecule)
- RAN (RAN, member RAS oncogene family)
- RELA (RELA proto-oncogene, NF-kB subunit)
- REN (renin)
- RHO (rhodopsin)
- RXFP1 (relaxin family peptide receptor 1)
- SCT (secretin)
- SELENOO (selenoprotein O)
- SIGLEC7 (sialic acid binding Ig like lectin 7)
- SLC2A2 (solute carrier family 2 member 2)
- SLC37A4 (solute carrier family 37 member 4)
- SLK (STE20 like kinase)
- SRI (sorcin)
- SST (somatostatin)
- TANK (TRAF family member associated NFKB activator)
- TAT (tyrosine aminotransferase)
- TBXA2R (thromboxane A2 receptor)
- TEK (TEK receptor tyrosine kinase)
- TG (thyroglobulin)
- TLE5 (TLE family member 5, transcriptional modulator)
- TLR4 (toll like receptor 4)
- TMEM67 (transmembrane protein 67)
- TNF (tumor necrosis factor)
- TNFSF12 (TNF superfamily member 12)
- TOX (thymocyte selection associated high mobility group box)
- TRPM2 (transient receptor potential cation channel subfamily M member 2)
- TTPA (alpha tocopherol transfer protein)
- TTR (transthyretin)
- VIP (vasoactive intestinal peptide)

Gene list: Hepatorenal syndrome
